Set: JHUEM2_ENDOMETRIUM
Species: Homo sapiens
Database: Harmonizome dataset CCLE Cell Line Proteomics
Description: Endometrial Carcinoma cell line (Cancer Cell Line Encyclopedia)
Link: https://depmap.org/portal/cell_line/JHUEM2_ENDOMETRIUM
Set type: cell line
Association: gene-cell line associations by differential expression of genes across cell lines
Measurement: protein expression by mass spectrometry

Genes (295):
ATP5F1E, EMC10, ZNF512B, CAPN15, RBMX, DMTN, PITX3, SCFD2, CLN8, DTWD2, FUT8, EPB41L3, TM9SF1, TSPYL1, NDUFB5, TNS1, SCAMP3, PMS1, RALA, C18orf32, CD9, IGHM, KLHDC4, MRPL3, CLYBL,
MOCS2, PRKCA, SLC1A3, FZD6, IKZF4, FILIP1L, ST6GAL1, LSS, KSR1, STAT2, NSMCE2, TMC4, SLC12A9, LLGL2, IGF2BP3, GSTZ1, UMPS, MTIF3, PLOD2, DNAJC25, RACGAP1, CEP120, WWOX, CIAPIN1, BCCIP,
TRIM22, PAWR, P4HA1, SIRT6, NPEPL1, SLC38A10, TMEM167A, SMARCD1, CNTN1, OPA3, MCM3, RNF170, ITSN2, CNOT6L, MAGEA8, NDUFS4, SPOP, EML5, C1orf21, CMC4, MICAL2, MTHFD1L, AK2, LARP1B, MAPK14,
FIP1L1, NUP133, PACSIN2, ZDHHC20, PSMD4, NECTIN2, BAIAP2L1, CD320, CD44, GGT7, ENO3, FARS2, SLC9D1, CSNK1D, PPP3CC, CCPG1, PCDHB8, SERINC3, STK10, EMC8, EIF2S1, SLC12A4, TXNL4B, SNRNP27, GXYLT1,
PPP6R3, STXBP2, PKMYT1, PLXNB2, SLC27A4, MST1R, PCBP2, SLC16A3, IFIT1, FADS1, RPL36AL, KNTC1, DOCK4, TRIM27, ERH, UQCR10, MDH2, MEIS1, TSR3, CDIPT, OAS3, MAST2, AAR2, CALU, TOP2A,
PRPF38A, LYRM1, ATP1B1, APH1A, RBM7, CBR1, DDX27, CKMT1A, SNRPD1, GNG2, GAPVD1, IQSEC2, PPP1CC, CHMP4C, F3, NHS, NOC2L, GABARAPL1, TIMM8A, VWA5A, ATP1A4, SLIRP, MARCKS, PPL, SYBU,
BCAT2, CTTN, USO1, CYRIA, ISG20, ZBTB1, ITGA1, RASEF, TNK2, MECOM, MAGT1, TMEM237, UBTD1, CDC50A, CSDE1, SYNPO, TMT1A, ZNF511, CASP8AP2, AP1M2, CWC22, ICA1, HDGFL2, ACTL8, TYK2,
MRPS2, PLP2, CAPZB, NAXE, MYO10, CCDC175, INTS8, ARVCF, ERO1A, BZW1, HYCC1, PSMA6, STAG2, HBS1L, HK3, GET1, RREB1, FGF2, SLC33A1, LSR, TALDO1, SETDB1, SEPTIN8, TMEM267, MTO1,
CACNA2D1, ZNF185, GLS, VASN, ZDHHC6, PTPRM, CMTR2, CAPG, TERF1, TCEA1, NFKB1, BRD8, SEPTIN2, VPS54, EXOC6B, CHST14, PTPRK, CASZ1, NFYA, ZMAT2, DOK3, NSFL1C, EHHADH, DXO, UBE2Z,
STS, TMF1, TRNT1, TCAF2, MPV17, MMS19, MRPS5, AGO1, COG1, PPIL4, THOC5, CDK9, OAS1, RALGPS2, SCO1, NDUFB6, KLC4, C22orf39, SEC11A, STRN, DIPK1A, ZCCHC3, G6PC3, FKBP9, RAB2B,
TOMM5, RBIS, RNPS1, TTC39C, SART1, DEAF1, TMEM134, ING1, TP53BP2, RPS6KB2, SEC24C, FUS, PRKRIP1, DNAJC3, CISD3, FKBP3, ALG14, CHD9, ALDH3B1, RDH13, CLPX, C4A, DDX23, IFIT2, PACS2,
TNFAIP8, NDUFA7, BRD4, PFDN1, GPAA1, NUP188, LANCL2, PLSCR1, AHCTF1, GHDC, ANXA7, ATAD1, AGMAT, GATAD2A, PNKD, ELOVL5, QSOX2, PKLR, PRKAB1, SH3GLB2
